Organism: Homo sapiens
Source: ChEA3 tissue library, circulatory
Content: genes co-expressed with the factor in samples of this tissue

Co-expressed genes (300):
HECTD1, ZNF484, GNAI3, CAND1, TRAPPC8, ZZZ3, PARG, POT1, MIB1, AC096949.1, KDM5A, SKIC3, ASCC3, RP11-635N19.2, ZNF805, PPP6R3, ATR, HBS1L, FASTKD2, INTS8, RANBP6, USP9X, KRT18P31, AC092835.2, ZNF616,
NUP54, TMX2P1, CSDE1, RP11-1070B7.3, MED23, ARFGEF2, ZNF45, SBNO1, SACS, AL109923.1, WDR89, KLHL11, PAFAH1B2, ZMYM1, ZNF816, LTN1, ANKRD28, ZNF112, ZNF407, MTREX, HACD3, SOCS6, SNX14, ATG5, ATP6V1A,
ICE1, B3GALNT2, WRN, FBXO38, ZNF625, ZNF221, SMG1P6, POFUT3, RP11-673D15.8, EIF4B, RP11-170L3.4, RPEP1, WDR35, NUTF2P5, FSBP, WASHC4, TBK1, ZNF184, UBA6, MFN1, STAG1, LARS1, CCNT1, DPRXP1, ZFYVE9,
SLC2A3P4, TRIP12, NUP133, RPS3P2, RAP2A, HEATR5B, RBM15, ZNF75A, TTC21B, TAS2R46, KIF2A, RANBP2, AC108059.4, BNIP2, LDHAL6B, TBC1D31, TAS2R19, AHCTF1, NBAS, ERCC6L2, NUP155, PRKD3, BCAT1, RP11-445J14.1, MACF1,
HLTF, VPS50, CRK, AP004290.1, H4C8, RP11-451F14.1, CDCA4P4, MDN1, INVS, AC130709.1, EIF4A2, ELP2, SUMO2P14, RELL1, GTF3C3, SMARCE1P1, GALK2, ZKSCAN5, PIK3R4, MSH6, SMARCAD1, TP53BP1, CLTC, ALS2, SAMD11P1,
CRNKL1, BIRC6, TPR, AQR, DHX40, TAF2, ZNF510, TOGARAM1, ZNF607, ATP1B1P1, KRT8P39, NEDD1, RP11-224O19.4, PHB1P12, TAS2R31, ZNF525, ZBTB11, PHF6, ZBTB1, BTBD10, CEP192, UBA2, FAM185A, G3BP1, PMS2P3,
RP11-486G15.1, GPR151, ZSCAN20, UBR2, RP11-113D6.10, NDUFA9P1, MAN1A2, TNPO1, WARS2, RP11-98J23.2, FTH1P25, ZNF544, PHF14, RP3-355L5.3, WDR11, ZNF460, H4C2, RP11-797J4.1, USP24, RIF1, ZNF627, TAS2R50, WDFY1, GIGYF2, MPDZ,
SETX, RP11-956A19.1, AF131215.1, WDR3, AC012314.19, RAB5CP1, RP11-451H23.1, AP004289.1, RP5-979D14.1, RP11-521A24.1, TASP1, RTL1, ZNF761, RP11-179D22.1, CTD-2522E6.4, CTD-2339M3.1, DNAJC13, RP11-613M10.8, PMS1, H2AC20, TNPO1P1, ZBED6, RP11-174F8.1, TRAPPC11, CSNK1G2P1,
CLNS1A, CLPB, RP11-161H23.10, PIBF1, ATP6V1G1P6, ANKRD27, CEP295, PRMT1P1, MAP3K4, FBXO21, ZNF410, DDX3X, MFAP3, PPP1R1AP1, ZNF518B, PLEKHG7, RP1-34B20.21, RAB3GAP2, HEATR3, SLC2A3P1, ZNF443, CCNJP2, RPRD1A, ZNF252P, H2AC6,
ZNF813, PRR14L, BAG5, NOC3L, RPEP4, RECQL, ULK4, PANK2, FRYL, COP1P1, RP11-5N19.3, CHD6, INTS2, ZNF286A, NFU1P2, ZFP1, ZNF702P, RP11-390P2.2, ARFGEF1, SEC23A, PPP1R8P1, NAA30, MSANTD4, ZGRF1, REST,
CTBP2P8, DOP1A, RNF19A, RARS1, VPS35, RP11-506H20.2, RP11-176H8.1, ZNF146, ZNF28, OPA1, WDR75, ZFX, PRPF40A, CTB-159G17.4, AFG2A, SMG1P5, KBTBD2, MRPS30, RP11-631M21.7, RBSN, MTIF2, CTC-527H23.1, RP11-767L7.2, HEATR1, FBXO22,
AC003989.4, TAF1, DIS3, UTP20, SPTBN1, FANCM, H2BC13, HERC1, EIF2A, ZNF451, WDR48, ZFP30, DOCK1, AC124312.1, RLIM, HSPA4L, AASDH, ANAPC1, DUTP7, PHB1P2, RP11-39E3.5, GTF2E1, AC011406.2, ANKRD50, SEC22C

Transcription factor: ZNF845 (zinc finger protein 845)
